Organism: Homo sapiens
Source: miEAA, NPInter mature

microRNAs (9):
- hsa-miR-1972
- hsa-miR-200a-3p
- hsa-miR-200b-3p
- hsa-miR-3165
- hsa-miR-4301
- hsa-miR-4325
- hsa-miR-449c-3p
- hsa-miR-455-3p
- hsa-miR-600

microRNA set: STAC
